Organism: Mus musculus
Source: miEAA, GO Annotations indirect mature

microRNAs (10):
- mmu-miR-1264-3p
- mmu-miR-181a-5p
- mmu-miR-1958
- mmu-miR-223-3p
- mmu-miR-297a-5p
- mmu-miR-3069-5p
- mmu-miR-340-5p
- mmu-miR-362-5p
- mmu-miR-5134-5p
- mmu-miR-7b-5p

microRNA set: late endosome to lysosome transport (GO:1902774)
